Disease: pentosuria
Species: Homo sapiens
Database: GenCC gene-disease validity submissions
Identifier: MONDO:0009846

Genes (1):
- DCXR (dicarbonyl and L-xylulose reductase): supportive (autosomal recessive, Orphanet) PMID:22042873; moderate (autosomal recessive, PanelApp Australia) PMID:22042873
